single fertilization
Homo sapiens, miEAA, miRPathDB GO Biological process mature

microRNAs (4):
- hsa-miR-126-3p
- hsa-miR-205-5p
- hsa-miR-196b-5p
- hsa-miR-488-5p
